STAT3 1855785 CHIPSEQ MESC MOUSE
Mus musculus (genes given as human orthologs), ChEA3, literature ChIP-seq library

Content: genes bound by the factor in one published ChIP-seq study

Putative targets (494):
CRIPTO, UBR5, ZFAT, FAH, LRP10, GFPT2, OPLAH, SKAP2, TSSK6, GCLC, ANKMY2, TEP1, U2AF1, SNCG, MYD88, SMARCA1, ATG10, ADIPOR2, KPNA4, WHR1, WFDC2, HERC2, LAMA5, NAPRT, WSB2,
CUL3, APOE, DALRD3, MORC1, RAB3IL1, PCDH18, TNIP2, CYP7B1, CLK2, DDX59, TTK, HMGB2, RIF1, TOPORS, DDAH1, PIPOX, ANAPC7, LEFTY2, CPNE3, VWA5A, C1QTNF9, TRAPPC2L, RARS2, MSX1, UBA7,
WRAP53, IFT22, SFI1, ENDOG, ST3GAL3, PARP3, HSD3B7, MRPL51, APBB2, EEF2K, TIPARP, MED23, UBA3, SMOC1, EEF1E1, PRDX1, UPP1, MYBL2, EFEMP2, MBD3, DDB1, EDNRB, CARTPT, THRAP3, MAP3K1,
SDHB, CDKN1A, NFU1, PLAAT5, COBL, GSR, ITGB1, MDC1, SMAD7, VTI1A, HAUS1, TOMM40L, CALM2, PPRC1, COA4, NECAP2, ASXL1, SIRT2, NUP88, FASN, ELOVL7, GJB3, CSTF3, MPND, SLC27A2,
BRCA2, SBK1, ADA, FCHSD2, NFXL1, TRIP12, MITD1, PNPLA1, JUNB, SCGB3A1, TULP3, RPAP1, TFAM, FOS, CXXC1, A2M, ADH7, CSF1, ZFP42, PURA, DNAJB11, CHMP2A, LDHB, TRH, ODC1,
IRF1, B4GALNT4, ATP5F1A, MEPCE, C1RL, RNF185, CORO1C, RPL22, NUP153, CIC, SEMA4B, POU5F1, DDX51, CLEC12A, NFAT5, ARF6, LMAN1, PIM1, DLC1, PAK6, MMS19, ARL6IP1, AP3D1, MLLT6, KRCC1,
CAPNS1, NOLC1, SOCS2, BCL3, SIGIRR, COX6C, JRK, UBE2L3, PALM2AKAP2, FYTTD1, HCN3, NDUFA13, PGAP6, PTMA, NRTN, SPC24, HELLS, P2RX4, FIGNL1, H1-1, DDX5, CDK19, CKB, TFG, CMTM6,
NANOG, FBXL6, PLSCR1, ASB16, FABP3, NUPR1, KATNB1, LRRC34, MARK4, FOXP4, EZH2, CROT, ZFP36, SMG5, PNPT1, SOX2, TMEM79, SH3BP1, IRF9, GTPBP6, ASF1B, ARHGEF12, NFKBIB, UBC, KLHL24,
SLC15A1, PKNOX1, CEP95, SERPINE1, PARP16, APRT, ADCK1, SMAP2, PSMD3, SPRY2, ARL15, COG4, MAP3K14, CIT, AARS1, SAMD4B, NOL3, ESYT1, MGAT4C, KRAS, MT1A, PIH1D1, DCP1A, AMACR, XPO1,
PCOLCE, SNTB2, CABP7, SLC16A6, ASNS, KCTD17, CMAS, SOCS3, RPS10, RRN3, FN1, ERGIC2, LARGE1, JAK3, RPS27A, KLF9, FBXW8, BCL9L, ARMC6, CBX3, TAL1, CCNE1, NDUFS7, VPS4A, PDK4,
LPP, CPNE8, ATP5PB, NIPA2, SF3B3, KLK13, DIDO1, EIF5A, TRIM71, DXO, RAB5A, NIPSNAP3A, TWF1, SLC41A1, IER3, PRMT8, CYP51A1, SEC63, HELB, SBNO1, ZNF280B, TAF1C, H4C12, TBC1D15, BCL6,
AAAS, IER3IP1, STX16, CCND1, TRIM25, TLNRD1, RBM18, GCSH, GMFG, FASTK, DNAJC6, PLEKHO2, RPS28, PHACTR4, LAMA1, CCNA2, SPSB1, PSEN2, SUGP2, NME1, CYB561, UNC13A, PPME1, RBAK, WDR77,
HSD17B11, TMEM106A, DNTTIP2, H2BC15, MORN3, SMAD6, ERF, BBC3, UCK2, USP32, VDAC1, CYB5R2, MIDN, THAP1, H3C1, PWWP2B, LY6G6E, HNRNPR, ATF6, SULF2, FBXO36, PRODH, SSBP4, MAPDA, GOLGA3,
POLR2F, EPHB4, ADHFE1, ELMOD2, DDX3X, MTMR12, DNAJA3, GFOD2, RPAIN, TCEA3, MT3, SLC25A4, PTGES3, BTBD1, NXT1, NCAPD2, QTGAL, CLYBL, POLR1F, IKZF4, RIOK2, GTF2A2, ZBTB45, NFKB1, RAB14,
STK38, SNTG2, NPAS1, ORC3, LIN28A, LY6G6D, USPL1, NR2F6, NAPG, TBC1D4, GLS, ALDH16A1, RTN4, NUP98, FHOD3, EIF2B5, TPD52, UBTD1, LENG1, PDSS2, CORO7, HLTF, TMBIM1, MYC, TUT1,
CPNE1, HES5, TMEM40, LGALS12, ROPN1L, CD63, MOSPD3, ZMPSTE24, SYN3, ARMC10, FERMT2, TRAPPC5, LRRC2, STAG1, SCAMP3, PSMB2, RELB, TRAP1, ARSK, HSPA8, IL6ST, CLDN4, ZNF280D, MYCN, ORC4,
NOC4L, C12orf57, MRPL30, SCP2, SLC25A36, AGTRAP, CHMP4C, AGFG1, MDK, EIF1, VILL, HOOK2, KIFC3, PPP1CC, ARL6IP5, H6PD, TKFC, DENND4B, CCNO, PKM, C2CD2L, CHRD, FLOT2, SLC43A1, SNTA1,
SCAP, HOXB13, CCDC68, GLDC, EIF2AK2, BRF1, MYBPH, GALNS, DPEP3, CALCOCO2, HNRNPA2B1, IPPK, CDC42EP4, TCF4, PNMA2, RRP9, PROS1, TCAM1P, CAMTA1, ALKBH5, CTTN, NDUFA8, PDE9A, CD38, OSBPL1A,
CISH, WDR55, SPATS1, NOD2, MRRF, ZCWPW1, ECI2, H2BC3, VPS28, ETV6, LSM4, TRIM72, ART1, RFC5, ESRP2, STAT3, TMED9, IER2, PABPC1, NR1D1, SLC9A2, FBXL13, ORAI1, PTPN6, NF2,
ACO1, ZDHHC6, ICAM1, CACNB1, EPHA7, FBXO15, SLC6A7, MCL1, PAQR8, RAPGEF1, SRRT, GPR146, HCFC1R1, ARHGAP27, PPP2R5B, EYA1, TRIM6, ARRDC2, LIPH
